Organism: Mus musculus
Source: singleCellBase
Tissue: Kidney

Markers, PMID 32673289 (2):
Slc12a1 Umod

Cell type: Tal, Kidney
Papers: Fluid-electrolyte homeostasis requires histone deacetylase function
